Organism: Mus musculus
Source: Enrichr library MGI Mammalian Phenotype Level 4 2024
Set type: genes associated with a phenotype
Resource: http://www.informatics.jax.org/

Genes (24):
- Sos1 (SOS Ras/Rac guanine nucleotide exchange factor 1)
- Lefty1 (left right determination factor 1)
- Nodal (nodal growth differentiation factor)
- Pitx2 (paired-like homeodomain transcription factor 2)
- Hoxb4 (homeobox B4)
- Kif7 (kinesin family member 7)
- Sh3pxd2a (SH3 and PX domains 2A)
- Foxj1 (forkhead box J1)
- Megf8 (multiple EGF-like-domains 8)
- Acvr2b (activin receptor IIB)
- TP53BP2
- Rpgrip1l (Rpgrip1-like)
- Tll1 (tolloid-like)
- Cited2 (Cbp/p300-interacting transactivator, with Glu/Asp-rich carboxy-terminal domain, 2)
- Bmp2 (bone morphogenetic protein 2)
- Pdlim3 (PDZ and LIM domain 3)
- Foxp4 (forkhead box P4)
- Fgf10 (fibroblast growth factor 10)
- Atmin (ATM interactor)
- Vcl (vinculin)
- Mosmo (modulator of smoothened)
- Zic3 (zinc finger protein of the cerebellum 3)
- Mab21l2 (mab-21-like 2)
- Otub1 (OTU domain, ubiquitin aldehyde binding 1)

Gene set: Abnormal Heart Position Or Orientation MP:0006065
